Gene list: hsa-miR-652-3p
Species: Homo sapiens
Database: Harmonizome dataset MiRTarBase microRNA Targets
Link: http://mirtarbase.mbc.nctu.edu.tw/php/detail.php?mirtid=MIRT016141
Set type: microRNA
Association: target gene-microRNA associations from low-throughput or high-throughput microRNA targeting studies
Measurement: association by data aggregation

Genes (116):
ACTG1 ACTN4 AGAP3 AGO1 AGO2 AP1G1 ARCN1 ATP11B ATP11C ATP5F1B BLTP3A BTF3 C11ORF48 CACNG8 CARS1 CBS CCDC74B CD46 CDC42EP1 CDKN2AIP CEBPG CNN3 CNOT3 CSNK1A1 CSNK2A1
CTC1 DDX39A DGCR8 EEF1A1 EIF4ENIF1 ELOVL1 EML4 G6PC3 GLMP GRK6 GRPEL1 GTF3C5 H1-2 H1-4 H2BC11 H2BC3 H2BC5 H2BC9 H3-3B H3C15 H3C2 H4C15 HACD1 HMGB1 HOXA9
HSPA1B IARS1 IMMT IPO13 IRS4 ISOC1 KIF1A KMT2C MCTS1 MGST1 MORF4L2 MRAS MRPL36 MSI2 MT-CO2 MT-CYB MT-ND1 MT-ND4 MXRA7 NDE1 NFAT5 NUP98 NXN PCSK7 PHF12
POLR2A POM121 PRKAA1 QKI RAC1 RAP1GAP2 RNF152 RPL18A RPL21 RPL26 RPL27 RPL29 RPL32 RPL35A RPL4 RPS16 RPS29 RPS6 SAT1 SEC13 SEPTIN2 SERBP1 SLC12A6 SLC7A1 SMAD2
SMAP2 SNX5 SRPK1 SUPT6H TAFAZZIN TCP1 TMED5 TMEM107 TUBA1B USP10 VPS37B YBX3 YIPF6 ZBTB4 ZBTB44 ZNF567
